positive regulation of fatty acid metabolic process
Homo sapiens, Gene Ontology annotations

Any process that activates or increases the frequency, rate or extent of the chemical reactions and pathways involving fatty acids.

Identifier: GO:0045923
Synonyms: positive regulation of fatty acid metabolism; up regulation of fatty acid metabolic process; up-regulation of fatty acid metabolic process; upregulation of fatty acid metabolic process
Parent terms: is a regulation of fatty acid metabolic process; is a positive regulation of lipid metabolic process; is a positive regulation of small molecule metabolic process
Regulates: positively regulates fatty acid metabolic process
Child terms with annotated genes: positive regulation of fatty acid biosynthetic process (26); positive regulation of fatty acid oxidation (15)
Aspect: biological process
Evidence codes: IBA biological aspect of ancestor; IEA electronic annotation; ISS sequence or structural similarity

Genes annotated directly (5):
- PPARA (peroxisome proliferator activated receptor alpha): involved in, IBA
- PPARG (peroxisome proliferator activated receptor gamma): involved in, IBA
- GHSR (growth hormone secretagogue receptor): involved in, IEA
- ADIPOQ (adiponectin, C1Q and collagen domain containing): involved in, ISS PMID:12368907
- PPARD (peroxisome proliferator activated receptor delta): involved in, IBA

Further genes annotated to more specific terms (37):
ABCD1, ABCD2, AKT2, APOA4, APOA5, APOC2, AVP, AVPR1A, CD74, CPT1A, EDN1, EDN2, ELOVL5, GDF15, GPIHBP1, IL1B, IRS1, IRS2, KAT2B, KLHL25, LPGAT1, MID1IP1, MIR182, MIR96, MLXIPL,
MLYCD, MTLN, NR1H2, NR1H3, PLA2G3, PLAA, PLIN5, PPARGC1A, PTGS2, SIRT2, SLC45A3, TWIST1
